Familial hyperinflammatory lymphoproliferative immunodeficiency
Homo sapiens, Orphanet rare diseases and associated genes

A rare autoinflammatory syndrome with immune deficiency characterized by recurrent infections (bacterial and viral) due to NCKAP1L mutations. Patients are present with recurrent respiratory tract infections and recurrent pneumonia mostly causing bronchiectasis, bacteremia, and meningitis. Patients also have systemic hyperinflammation which mostly presents with an atopic disease, hepatosplenomegaly, and lymphoproliferation. Cytokine overproduction, antibody abnormalities, elevated IgE levels and increased B cells are observed.

Identifier: ORPHA:619953
Parent terms: is a Autoinflammatory syndrome with immune deficiency

Associated genes (1):
- NCKAP1L (NCK associated protein 1 like): disease-causing germline mutation(s), PMID:32766723
